Pancreatoblastoma
Homo sapiens, Enrichr library Rare Diseases AutoRIF ARCHS4 Predictions

Set type: genes associated with a disease
Resource: https://amp.pharm.mssm.edu/geneshot/

Genes (200):
ABCC1, ACIN1, ACTN4, ADAM15, AKT1, ANAPC2, ANKRD52, ANXA11, APH1A, ARAP1, ARFGEF2, ARHGEF16, ARHGEF18, ARHGEF2, ATP2A3, ATXN2L, ATXN7L3, AXIN1, BAG6, BCL9L, BLTP2, CALR, CANT1, CAPN1, CAPN15,
CAPNS1, CCAR2, CCDC71, CDC42BPB, CHMP4B, CHPF2, CIC, CLPTM1, CLUH, CNOT12, CNOT3, CORO1B, CPT1A, CSNK1G2, CTDSP1, CTDSP2, CTNND1, DCAF15, DIAPH1, DIDO1, DNM2, EHBP1L1, EIF4G1, ELF4, EPCAM,
EPS8L2, ERF, ERGIC1, ESRRA, FAM120A, FBRS, FLII, FLNB, FURIN, GAA, GAK, GANAB, GATAD2A, GCN1, GNAI2, GNB2, GPR107, GRK2, HDLBP, HNRNPL, HNRNPUL1, HNRNPUL2-BSCL2, IGF2R, IL13RA1, INF2,
INPPL1, INTS1, ISY1-RAB43, ITPR3, JUP, KDM2A, KDM5C, KHNYN, KIAA2013, KLF16, LAMP1, LASP1, LRP10, LRP5, LSR, MAN1B1, MAPKAPK2, MARK2, MGAT1, MGAT4B, MINK1, MISP, MLEC, MOGS, MVP,
MYH9, MYO1C, MYO1D, MYO9B, NAGLU, NCOR2, NDST1, NELFB, NFE2L1, NOMO1, NOP9, NUCB1, NUMA1, OGFR, P4HB, PACSIN2, PARP4, PBX2, PCNX3, PDIA3, PGAP6, PHRF1, PIEZO1, PKP3, PLCB3,
PLXNB2, PNPLA6, POLR2A, PPP6R1, PRKCSH, PRPF8, PRR12, PRRC2A, PTBP1, PXN, RAB1B, RAB35, RAB5C, RAD23B, RAVER1, REXO1, RPS6KA4, RRBP1, RUSF1, RXRA, SBF1, SBNO2, SCAF1, SDF4, SEC16A,
SEC61A1, SEPTIN9, SERINC2, SH3BP1, SLC38A10, SLC39A7, SLC4A2, SLC9A1, SMARCD2, SMG5, SP1, SPINT1, SRCAP, SRRM2, ST14, STAT6, STRN4, SUN2, SUPT6H, SURF4, SZRD1, TAOK2, TBC1D2B, TBC1D9B, TCF20,
TEP1, TGOLN2, TLN1, TM9SF3, TM9SF4, TMBIM1, TMEM127, TMEM214, TMEM259, TMEM54, TMEM63B, TNFRSF1A, TNRC18, TRAF7, TRAPPC10, TRIM25, U2AF2, UPF1, VASP, VAV2, WDR1, WDR81, ZDHHC5, ZNF592, ZSWIM8
